# maturity-onset diabetes of the young

Organism: Homo sapiens
Source: Harmonizome dataset HPO Gene-Disease Associations
Set type: phenotype
Association: gene-phenotype associations by mapping disease genes to disease phenotypes
Measurement: association by data aggregation

A genetic disease that has_material_basis_in mutations in the MODY genes disrupting insulin production. (Human Disease Ontology, DOID_0050524)

Genes (7):
- PAX4 (paired box 4)
- CEL (carboxyl ester lipase)
- HNF1A (HNF1 homeobox A)
- NEUROD1 (neuronal differentiation 1)
- HNF4A (hepatocyte nuclear factor 4 alpha)
- GCK (glucokinase)
- HNF1B (HNF1 homeobox B)

Link: http://compbio.charite.de/hpoweb/showterm?id=HP:0004904
